Organism: Homo sapiens
Source: Enrichr library BioPlex 2017
Set type: proteins that physically interact with the named protein or belong to its complex
Resource: http://bioplex.hms.harvard.edu/

Genes (24):
TSPYL1, FOXD4, SIRT6, ZBBX, DOCK5, FGFRL1, ADAMTS4, SSH3, FOXD4L6, RPL28, ASPNAT, TPTE2, BRINP3, SOCS6, USP36, ZNF408, ODAPH, FRMD1, HCFC2, TSPYL6, IQCN, RGS3, TRIM41, NOL9

Gene list: KIAA0232
